LOC101930370
Homo sapiens, LncTarD

Positively regulated targets (1):
- SHH (sonic hedgehog signaling molecule): Breast cancer, ceRNA(miR-1471), Hedgehog signaling pathway(+); PMID 30041193
